GO0008331 high voltage gated calcium channel activity
Mus musculus, miEAA, miRWalk GO mature

microRNAs (3):
- mmu-miR-7b-5p
- mmu-miR-15a-5p
- mmu-miR-190a-5p
